long interphase microtubules
Schizosaccharomyces pombe, PomBase single-locus phenotype annotations

A physical cellular phenotype observed in the vegetative growth phase of the life cycle in which cells form cytoplasmic microtubules that are longer than normal during interphase of the mitotic cell cycle.

Identifier: FYPO:0004611
Synonyms: elongated interphase cytoplasmic microtubules; long cytoplasmic microtubules during interphase of mitotic cell cycle; long cytoplasmic microtubules during mitotic interphase; long interphase cytoplasmic microtubules; long interphase microtubules during vegetative growth
Parent terms: is a long cytoplasmic microtubules; is a abnormal microtubule cytoskeleton morphology during mitotic interphase; is a abnormal interphase microtubules

Genes whose perturbation gives this phenotype (3):
- mto2 (gamma tubulin complex linker Mto2): mto2delta (deletion, cell growth assay) PMID:15800064
- tea1 (cell end marker Tea1): tea1delta (deletion, microscopy) PMID:12034771
- mal3 (microtubule-binding protein Mal3): mal3delta (deletion, cell growth assay) PMID:11102508
